Organism: Homo sapiens
Source: Harmonizome dataset GeneRIF Biological Term Annotations
Set type: biological term
Association: gene-biological term associations from literature-supported statements describing functions of genes
Measurement: association by literature curation

Genes (28):
PPARG, PTK2B, DNASE2B, SLC17A1, S100A9, TLR2, CTSB, HAVCR1, LPO, SRC, ENO2, SLC16A9, CPOX, TEC, ALPK1, SLC2A9, LRP2, SLC22A12, NLRP3, CARMIL1, ABCG2, PIK3CA, SLC22A13, VCAM1, SLC17A3,
SLC22A11, PDZK1, S100A8

Gene set: urate
